TNFRSF17
Homo sapiens, Harmonizome dataset Pathway Commons Protein-Protein Interactions

tumor necrosis factor receptor superfamily, member 17. The protein encoded by this gene is a member of the TNF-receptor superfamily. This receptor is preferentially expressed in mature B lymphocytes, and may be important for B cell development and autoimmune response. This receptor has been shown to specifically bind to the tumor necrosis factor (ligand) superfamily, member 13b (TNFSF13B/TALL-1/BAFF), and to lead to NF-kappaB and MAPK8/JNK activation. This receptor also binds to various TRAF family members, and thus may transduce signals for cell survival and proliferation. [provided by RefSeq, Jul 2008] (NCBI Entrez Gene Database, 608)

Link: http://www.ncbi.nlm.nih.gov/gene/608
Set type: interacting protein
Association: protein-protein associations from low-throughput or high-throughput protein-protein interaction data
Measurement: association by data aggregation

Genes (8):
TNFSF13, TNFSF13B, TRAF1, TRAF2, TRAF3, TRAF5, TRAF6, UBC
